Organism: Mus musculus
Source: Gene Ontology annotations
Aspect: biological process
Evidence codes: IBA biological aspect of ancestor; IDA direct assay; IEA electronic annotation; IEP expression pattern; IGI genetic interaction; IMP mutant phenotype; ISO sequence orthology; ISS sequence or structural similarity

Genes annotated directly (91):
- Ace (angiotensin I converting enzyme): involved in, IMP PMID:11723129; IMP PMID:12777443; IEA
- Acvr2a (activin receptor IIA): acts upstream of or within, IMP PMID:7885474
- Ago4 (argonaute RISC catalytic subunit 4): acts upstream of or within, IMP PMID:22863743
- Ahsg (alpha-2-HS-glycoprotein): involved in, ISO
- Ar (androgen receptor): acts upstream of or within, IMP PMID:10319319; IMP (results in development of testis) PMID:17317769; IMP PMID:19574395; IGI with Rnase10 PMID:21084446 | involved in, IBA
- Arid5b (AT-rich interaction domain 5B): acts upstream of or within, IMP (results in development of testis) PMID:11483573
- Aspm (abnormal spindle microtubule assembly): acts upstream of or within, IMP PMID:24220505
- Atn1 (atrophin 1): acts upstream of or within, IMP PMID:19681162
- Axdnd1 (axonemal dynein light chain domain containing 1): acts upstream of or within, IMP PMID:38997255
- Bax (BCL2-associated X protein): acts upstream of or within, IMP (results in development of testis) PMID:16270031; IGI with Bcl2 (results in development of seminiferous tubule) PMID:9241272
- Bcl2 (B cell leukemia/lymphoma 2): acts upstream of or within, IGI with Bax (results in development of seminiferous tubule) PMID:9241272
- Bcl2l1 (BCL2-like 1): acts upstream of or within, IMP (results in development of testis) PMID:10894153
- Bcl2l11 (BCL2 like 11): acts upstream of or within, IGI with Bik (results in development of testis) PMID:16270031
- Bik (BCL2-interacting killer): acts upstream of or within, IGI with Bcl2l11 (results in development of testis) PMID:16270031
- Brip1 (BRCA1 interacting protein C-terminal helicase 1): acts upstream of or within, IMP PMID:26490168
- Cd2ap (CD2-associated protein): acts upstream of or within, IMP PMID:15213232
- Cited2 (Cbp/p300-interacting transactivator, with Glu/Asp-rich carboxy-terminal domain, 2): acts upstream of or within, IGI with Nr5a1 (results in development of testis) PMID:19457926; IGI with Wt1 (results in development of testis) PMID:19457926
- Col9a3 (collagen, type IX, alpha 3): involved in, IEP PMID:11145610
- Crkl (Crk like proto-oncogene, adaptor protein): acts upstream of or within, IMP PMID:28439006
- Csmd1 (CUB and Sushi multiple domains 1): acts upstream of or within, IMP PMID:31604923
- Ctsl (cathepsin L): involved in, ISS
- Dmrt1 (doublesex and mab-3 related transcription factor 1): acts upstream of or within, IMP PMID:17540358
- Dnaaf11 (dynein axonemal assembly factor 11): involved in, IEP PMID:10775177
- Dnaaf3 (dynein, axonemal assembly factor 3): acts upstream of or within, IMP PMID:39289782
- Eif2s2 (eukaryotic translation initiation factor 2 subunit 2 beta): acts upstream of or within, IMP (results in development of testis) PMID:19168544
- Ercc1 (excision repair cross-complementing rodent repair deficiency, complementation group 1): acts upstream of or within, IMP (results in development of seminiferous tubule) PMID:17912366
- Esr1 (estrogen receptor 1 (alpha)): acts upstream of or within, IMP (results in development of seminiferous tubule epithelium) PMID:18755802
- Fanca (Fanconi anemia, complementation group A): acts upstream of or within, IMP (results in development of seminiferous tubule) PMID:12913077
- Fance (Fanconi anemia, complementation group E): acts upstream of or within, IMP PMID:27486799
- Fgf9 (fibroblast growth factor 9): acts upstream of or within, IMP (results in development of gonad) PMID:15229180; IMP (results in development of primordial germ cell of gonad) PMID:16540514 | involved in, IEA
- Fshr (follicle stimulating hormone receptor): involved in, IBA; IEA
- Gata1 (GATA binding protein 1): involved in, IEA; ISO
- Gata3 (GATA binding protein 3): involved in, IMP PMID:19112489
- Gata4 (GATA binding protein 4): involved in, IEA; ISO
- Gja1 (gap junction protein, alpha 1): involved in, IMP PMID:17591950
- Gm17266 (predicted gene, 17266): acts upstream of or within, IMP PMID:38697008 | involved in, IBA
- Hmga2 (high mobility group AT-hook 2): acts upstream of or within, IMP (results in development of testis) PMID:7958830
- Hmgb2 (high mobility group box 2): acts upstream of or within, IMP (results in development of testis) PMID:11262228
- Hoxa10 (homeobox A10): acts upstream of or within, IGI with Hoxa11 PMID:23760953; IGI with Hoxa9 PMID:23760953
- Hoxa11 (homeobox A11): acts upstream of or within, IGI with Hoxa10 PMID:23760953; IGI with Hoxa9 PMID:23760953; IMP PMID:7789268
- Hoxa9 (homeobox A9): acts upstream of or within, IGI with Hoxa10 PMID:23760953; IGI with Hoxa11 PMID:23760953
- Inha (inhibin alpha): involved in, ISO; IEA
- Inhba (inhibin beta-A): acts upstream of or within, IMP PMID:32274496 | involved in, ISS; IEA; ISO
- Insl3 (insulin-like 3): acts upstream of or within, IMP PMID:10319319
- Insl6 (insulin-like 6): acts upstream of or within, IMP (results in development of testis) PMID:19520787
- Insr (insulin receptor): involved in, IGI with Igf1r PMID:23300479
- Jmjd1c (jumonji domain containing 1C): acts upstream of or within, IMP PMID:24006281
- Kdr (kinase insert domain protein receptor): involved in, ISO
- Klhl10 (kelch-like 10): acts upstream of or within, IMP PMID:15136734
- Lhcgr (luteinizing hormone/choriogonadotropin receptor): acts upstream of or within, IMP PMID:11145748 | involved in, IBA
- Lhx9 (LIM homeobox protein 9): acts upstream of or within, IMP PMID:10706291
- Lrp2 (low density lipoprotein receptor-related protein 2): involved in, IMP PMID:16143106
- Mamld1 (mastermind-like domain containing 1): acts upstream of or within, IMP PMID:28629181
- Mettl13 (methyltransferase 13, eEF1A lysine and N-terminal methyltransferase): acts upstream of or within, IMP PMID:30178547
- Msh2 (mutS homolog 2): acts upstream of or within, IMP (results in development of seminiferous tubule) PMID:17912366
- Nhlh2 (nescient helix loop helix 2): acts upstream of or within, IMP PMID:9090387
- Nkx3-1 (NK3 homeobox 1): involved in, IEP PMID:9142502
- Nr0b1 (nuclear receptor subfamily 0, group B, member 1): acts upstream of or within, IMP (results in development of gonad) PMID:12679814 | involved in, IBA; IEA; ISO
- Nr5a1 (nuclear receptor subfamily 5, group A, member 1): acts upstream of or within, IMP (results in development of testis) PMID:15118069; IGI with Cited2 (results in development of testis) PMID:19457926; IMP PMID:21820362 | involved in, ISS; IEA; ISO
- Nupr1 (nuclear protein transcription regulator 1): acts upstream of or within, IMP (results in development of testis) PMID:18495683
- Patz1 (POZ (BTB) and AT hook containing zinc finger 1): acts upstream of or within, IMP (results in development of seminiferous tubule) PMID:18241078
- Prdx4 (peroxiredoxin 4): acts upstream of or within, IMP PMID:19105792
- Rara (retinoic acid receptor, alpha): involved in, ISO; IEA
- Rbp4 (retinol binding protein 4, plasma): acts upstream of or within, IMP PMID:16586441
- Ren1 (renin 1 structural): involved in, IEP PMID:11145610
- Rhobtb3 (Rho-related BTB domain containing 3): acts upstream of or within, IMP PMID:24923387
- Rnase10 (ribonuclease, RNase A family, 10 (non-active)): acts upstream of or within, IGI with Ar PMID:21084446
- Rxfp2 (relaxin/insulin-like family peptide receptor 2): acts upstream of or within, IMP PMID:12217959
- Sfrp1 (secreted frizzled-related protein 1): acts upstream of or within, IGI with Sfrp2 (results in development of testis) PMID:19100252
- Sfrp2 (secreted frizzled-related protein 2): acts upstream of or within, IGI with Sfrp1 (results in development of testis) PMID:19100252
- Six4 (sine oculis-related homeobox 4): involved in, IMP PMID:23987514
- Smad4 (SMAD family member 4): acts upstream of or within, IMP PMID:24739304
- Sox8 (SRY (sex determining region Y)-box 8): acts upstream of or within, IGI with Sox9 PMID:15056615; IGI with Sox9 PMID:19124014
- Sox9 (SRY (sex determining region Y)-box 9): acts upstream of or within, IMP (results in development of male reproductive system) PMID:11431689; IGI with Sox8 PMID:15056615; IMP PMID:15056615; IGI with Sox8 PMID:19124014 | involved in, IEP PMID:12420222; IEP PMID:8787755; IEA; ISO
- Spink2 (serine peptidase inhibitor, Kazal type 2): acts upstream of or within, IMP PMID:21705336
- Srd5a2 (steroid 5 alpha-reductase 2): involved in, IBA; IEA; ISO
- Sry (sex determining region of Chr Y): acts upstream of or within, IDA (results in development of testis) PMID:19457926 | involved in, IDA PMID:33004521
- Tbc1d20 (TBC1 domain family, member 20): acts upstream of or within, IMP PMID:24239381
- Tesc (tescalcin): involved in, IEP PMID:11145610
- Tex11 (testis expressed gene 11): acts upstream of or within, IMP (results in development of testis) PMID:18316482
- Tex19.1 (testis expressed gene 19.1): acts upstream of or within, IMP PMID:21103378 | involved in, IBA
- Tgfb2 (transforming growth factor, beta 2): involved in, IMP PMID:9217007
- Tgfbr1 (transforming growth factor, beta receptor I): acts upstream of or within, IMP (results in development of primary sex cord) PMID:23342175
- Tmf1 (TATA element modulatory factor 1): acts upstream of or within, IMP PMID:20691678; IMP PMID:23000399
- Tsx (testis specific X-linked gene): acts upstream of or within, IMP PMID:21912526
- Ubb (ubiquitin B): acts upstream of or within, IMP (results in development of testis) PMID:18070917
- Wdr48 (WD repeat domain 48): acts upstream of or within, IMP PMID:24001775
- Wnt4 (WNT family member 4): acts upstream of or within, IMP (results in development of seminiferous cord) PMID:15581876 | involved in, IEA; ISO; ISS PMID:11283799
- Wnt5a (WNT family member 5A): acts upstream of or within, IMP (results in development of testis) PMID:18804104; IMP (results in development of testis) PMID:19100252 | involved in, IEA
- Wt1 (WT1 transcription factor): acts upstream of or within, IMP (results in development of testis) PMID:15063178; IMP PMID:16418481; IGI with Cited2 (results in development of testis) PMID:19457926
- Ybx3 (Y box protein 3): acts upstream of or within, IMP (results in development of seminiferous tubule) PMID:16954378

Genes annotated directly: involved in, IEA (21):
Inhbb, Amhr2, Wnt2b, Gfra1, Ctnna1, Tfap2c, Ncoa1, Cst3, Kdm5a, Nr5a2, Bok, Prps1, Tlr9, Gata6, Fer, Cbl, Kit, Mmp14, Star, Pdgfra, Kitl

Genes annotated directly: involved in, IBA (19):
- Adam18 (a disintegrin and metallopeptidase domain 18)
- Adam1a (a disintegrin and metallopeptidase domain 1a)
- Adam1b (a disintegrin and metallopeptidase domain 1b)
- Adam2 (a disintegrin and metallopeptidase domain 2)
- Adam20 (a disintegrin and metallopeptidase domain 20)
- Adam21 (a disintegrin and metallopeptidase domain 21)
- Adam24 (ADAM metallopeptidase domain 24)
- Adam25 (ADAM metallopeptidase domain 25)
- Adam26a (ADAM metallopeptidase domain 26A)
- Adam26b (a disintegrin and metallopeptidase domain 26B)
- Adam29 (a disintegrin and metallopeptidase domain 29)
- Adam3 (ADAM metallopeptidase domain 3)
- Adam32 (a disintegrin and metallopeptidase domain 32)
- Adam34l (a disintegrin and metallopeptidase domain 34 like)
- Adam39 (a disintegrin and metallopeptidase domain 39)
- Adam5 (a disintegrin and metallopeptidase domain 5)
- Adam6b (a disintegrin and metallopeptidase domain 6B)
- Srd5a1 (steroid 5 alpha-reductase 1)
- Tex19.2 (testis expressed gene 19.2)

Further genes annotated to more specific terms (40):
- Nkx2-1 (NK2 homeobox 1)
- Odad3 (outer dynein arm docking complex subunit 3)
- Ccnd1 (cyclin D1)
- Atrx (ATRX, chromatin remodeler)
- Fndc3a (fibronectin type III domain containing 3A)
- Nup210l (nucleoporin 210-like)
- Hsd17b4 (hydroxysteroid (17-beta) dehydrogenase 4)
- Gmnc (geminin coiled-coil domain containing)
- Adgrg1 (adhesion G protein-coupled receptor G1)
- Fshb (follicle stimulating hormone beta)
- Nr3c1 (nuclear receptor subfamily 3, group C, member 1)
- Mcidas (multiciliate differentiation and DNA synthesis associated cell cycle protein)
- Arid4b (AT-rich interaction domain 4B)
- Dhh (desert hedgehog)
- Flna (filamin, alpha)
- Ccno (cyclin O)
- Bcl2l2 (BCL2-like 2)
- Sox3 (SRY (sex determining region Y)-box 3)
- Spata2 (spermatogenesis associated 2)
- Tcf21 (transcription factor 21)
- Map7 (microtubule-associated protein 7)
- Rad21l (RAD21-like (S. pombe))
- Amh (anti-Mullerian hormone)
- Sf1 (splicing factor 1)
- Esr2 (estrogen receptor 2 (beta))
- Icam1 (intercellular adhesion molecule 1)
- Ing2 (inhibitor of growth family, member 2)
- Adrm1 (adhesion regulating molecule 1 26S proteasome ubiquitin receptor)
- Rab13 (RAB13, member RAS oncogene family)
- Rec8 (REC8 meiotic recombination protein)
- Sgpl1 (sphingosine phosphate lyase 1)
- Scaper (S phase cyclin A-associated protein in the ER)
- Plekha1 (pleckstrin homology domain containing A1)
- Safb2 (scaffold attachment factor B2)
- Scx (scleraxis scleraxis bHLH transcription factor)
- Arid4a (AT-rich interaction domain 4A)
- Kif18a (kinesin family member 18A)
- Ntrk1 (neurotrophic tyrosine kinase, receptor, type 1)
- Sgms1 (sphingomyelin synthase 1)
- Akap9 (A kinase anchor protein 9)

GO term: male gonad development
The process whose specific outcome is the progression of the male gonad over time, from its formation to the mature structure.
Identifier: GO:0008584
Synonyms: testicular development; testis development
Parent terms: is a gonad development; part of development of primary male sexual characteristics
Child terms with annotated genes: Leydig cell differentiation (13); Sertoli cell differentiation (33); Sertoli cell proliferation (7); seminiferous tubule development (29)
